# negative regulation of transposition (GO:0010529)

Organism: Mus musculus
Source: miEAA, GO Annotations indirect mature

microRNAs (25):
- mmu-miR-1192
- mmu-miR-149-5p
- mmu-miR-155-5p
- mmu-miR-17-5p
- mmu-miR-181b-5p
- mmu-miR-19b-3p
- mmu-miR-1b-5p
- mmu-miR-297b-3p
- mmu-miR-298-5p
- mmu-miR-30b-5p
- mmu-miR-466a-3p
- mmu-miR-466b-3p
- mmu-miR-466c-3p
- mmu-miR-466d-3p
- mmu-miR-466e-3p
- mmu-miR-466f-3p
- mmu-miR-466l-3p
- mmu-miR-466m-3p
- mmu-miR-466o-3p
- mmu-miR-466p-3p
- mmu-miR-467g
- mmu-miR-495-3p
- mmu-miR-503-5p
- mmu-miR-590-3p
- mmu-miR-7b-5p
